Gene set: Lactic acidemia
Species: Homo sapiens
Database: Enrichr library DisGeNET
Set type: genes associated with a disease
Resource: https://www.disgenet.org

Genes (147):
- AARS2 (alanyl-tRNA synthetase 2, mitochondrial)
- ACAD9 (acyl-CoA dehydrogenase family member 9)
- AGK (acylglycerol kinase)
- ALDOB (aldolase, fructose-bisphosphate B)
- ATP5F1E (ATP synthase F1 subunit epsilon)
- ATPAF2 (ATP synthase mitochondrial F1 complex assembly factor 2)
- BCKDHA (branched chain keto acid dehydrogenase E1 subunit alpha)
- BCKDHB (branched chain keto acid dehydrogenase E1 subunit beta)
- BCS1L (BCS1 ubiquinol-cytochrome c reductase complex chaperone)
- BOLA3 (bolA family member 3)
- CA5A (carbonic anhydrase 5A)
- CAMKMT (calmodulin-lysine N-methyltransferase)
- COA5 (cytochrome c oxidase assembly factor 5)
- COA6 (cytochrome c oxidase assembly factor 6)
- COA7 (cytochrome c oxidase assembly factor 7)
- COA8 (cytochrome c oxidase assembly factor 8)
- COQ2 (coenzyme Q2, polyprenyltransferase)
- COQ8A (coenzyme Q8A)
- COQ9 (coenzyme Q9)
- COX10 (cytochrome c oxidase assembly factor heme A:farnesyltransferase COX10)
- COX14 (cytochrome c oxidase assembly factor COX14)
- COX15 (cytochrome c oxidase assembly factor COX15)
- COX20 (cytochrome c oxidase assembly factor COX20)
- COX6B1 (cytochrome c oxidase subunit 6B1)
- CYC1 (cytochrome c1)
- DBT (dihydrolipoamide branched chain transacylase E2)
- DGUOK (deoxyguanosine kinase)
- DLAT (dihydrolipoamide S-acetyltransferase)
- DLD (dihydrolipoamide dehydrogenase)
- DNM1L (dynamin 1L)
- EARS2 (glutamyl-tRNA synthetase 2, mitochondrial)
- ELAC2 (elaC ribonuclease Z 2)
- ETHE1 (ETHE1 persulfide dioxygenase)
- FARS2 (phenylalanyl-tRNA synthetase 2, mitochondrial)
- FASTKD2 (FASTK mitochondrial RNA regulator 2)
- FBXL4 (F-box and leucine rich repeat protein 4)
- FH (fumarate hydratase)
- FOXRED1 (FAD dependent oxidoreductase domain containing 1)
- G6PC1 (glucose-6-phosphatase catalytic subunit 1)
- GTPBP3 (GTP binding protein 3, mitochondrial)
- HADHA (hydroxyacyl-CoA dehydrogenase trifunctional multienzyme complex subunit alpha)
- HADHB (hydroxyacyl-CoA dehydrogenase trifunctional multienzyme complex subunit beta)
- HSD17B10 (hydroxysteroid 17-beta dehydrogenase 10)
- IBA57 (iron-sulfur cluster assembly factor IBA57)
- ISCU (iron-sulfur cluster assembly enzyme)
- LARS1 (leucyl-tRNA synthetase 1)
- LARS2 (leucyl-tRNA synthetase 2, mitochondrial)
- LIAS (lipoic acid synthetase)
- LIPT1 (lipoyltransferase 1)
- LRPPRC (leucine rich pentatricopeptide repeat containing)
- LYRM4 (LYR motif containing 4)
- LYRM7 (LYR motif containing 7)
- MIPEP (mitochondrial intermediate peptidase)
- MLYCD (malonyl-CoA decarboxylase)
- MPC1 (mitochondrial pyruvate carrier 1)
- MPV17 (mitochondrial inner membrane protein MPV17)
- MRPS16 (mitochondrial ribosomal protein S16)
- MT-CO1 (mitochondrially encoded cytochrome c oxidase I)
- MT-CO2 (mitochondrially encoded cytochrome c oxidase II)
- MT-CO3 (mitochondrially encoded cytochrome c oxidase III)
- MT-CYB (mitochondrially encoded cytochrome b)
- MT-ND1 (mitochondrially encoded NADH dehydrogenase 1)
- MT-ND4 (mitochondrially encoded NADH dehydrogenase 4)
- MT-ND5 (mitochondrially encoded NADH dehydrogenase 5)
- MT-ND6 (mitochondrially encoded NADH dehydrogenase 6)
- MT-TC (mitochondrially encoded tRNA cysteine)
- MT-TF (mitochondrially encoded tRNA phenylalanine)
- MT-TH (mitochondrially encoded tRNA histidine)
- MT-TK (mitochondrially encoded tRNA lysine)
- MT-TL1 (mitochondrially encoded tRNA leucine 1 (UUA/G))
- MT-TN (mitochondrially encoded tRNA asparagine)
- MT-TQ (mitochondrially encoded tRNA glutamine)
- MT-TS1 (mitochondrially encoded tRNA serine 1 (UCN))
- MT-TS2 (mitochondrially encoded tRNA serine 2 (AGU/C))
- MT-TT (mitochondrially encoded tRNA threonine)
- MT-TV (mitochondrially encoded tRNA valine)
- MT-TW (mitochondrially encoded tRNA tryptophan)
- MTO1 (mitochondrial tRNA translation optimization 1)
- NAXE (NAD(P)HX epimerase)
- NDUFA1 (NADH:ubiquinone oxidoreductase subunit A1)
- NDUFA10 (NADH:ubiquinone oxidoreductase subunit A10)
- NDUFA11 (NADH:ubiquinone oxidoreductase subunit A11)
- NDUFA12 (NADH:ubiquinone oxidoreductase subunit A12)
- NDUFA2 (NADH:ubiquinone oxidoreductase subunit A2)
- NDUFA9 (NADH:ubiquinone oxidoreductase subunit A9)
- NDUFAF1 (NADH:ubiquinone oxidoreductase complex assembly factor 1)
- NDUFAF2 (NADH:ubiquinone oxidoreductase complex assembly factor 2)
- NDUFAF3 (NADH:ubiquinone oxidoreductase complex assembly factor 3)
- NDUFAF4 (NADH:ubiquinone oxidoreductase complex assembly factor 4)
- NDUFAF5 (NADH:ubiquinone oxidoreductase complex assembly factor 5)
- NDUFAF6 (NADH:ubiquinone oxidoreductase complex assembly factor 6)
- NDUFB3 (NADH:ubiquinone oxidoreductase subunit B3)
- NDUFB9 (NADH:ubiquinone oxidoreductase subunit B9)
- NDUFS1 (NADH:ubiquinone oxidoreductase core subunit S1)
- NDUFS2 (NADH:ubiquinone oxidoreductase core subunit S2)
- NDUFS3 (NADH:ubiquinone oxidoreductase core subunit S3)
- NDUFS4 (NADH:ubiquinone oxidoreductase subunit S4)
- NDUFS6 (NADH:ubiquinone oxidoreductase subunit S6)
- NDUFS7 (NADH:ubiquinone oxidoreductase core subunit S7)
- NDUFS8 (NADH:ubiquinone oxidoreductase core subunit S8)
- NDUFV1 (NADH:ubiquinone oxidoreductase core subunit V1)
- NDUFV2 (NADH:ubiquinone oxidoreductase core subunit V2)
- NFU1 (NFU1 iron-sulfur cluster scaffold)
- NUBPL (NUBP iron-sulfur cluster assembly factor, mitochondrial)
- PC (pyruvate carboxylase)
- PCCA (propionyl-CoA carboxylase subunit alpha)
- PCCB (propionyl-CoA carboxylase subunit beta)
- PDHB (pyruvate dehydrogenase E1 subunit beta)
- PDHX (pyruvate dehydrogenase complex component X)
- PDP1 (pyruvate dehydrogenase phosphatase catalytic subunit 1)
- PET100 (PET100 cytochrome c oxidase chaperone)
- PHKG2 (phosphorylase kinase catalytic subunit gamma 2)
- PNPLA8 (patatin like domain 8, phospholipase A2)
- POLG (DNA polymerase gamma, catalytic subunit)
- PPM1B (protein phosphatase, Mg2+/Mn2+ dependent 1B)
- PREPL (prolyl endopeptidase like)
- PUS1 (pseudouridine synthase 1)
- RMND1 (required for meiotic nuclear division 1 homolog)
- RRM2B (ribonucleotide reductase regulatory TP53 inducible subunit M2B)
- SCO1 (synthesis of cytochrome C oxidase 1)
- SCO2 (synthesis of cytochrome C oxidase 2)
- SDHA (succinate dehydrogenase complex flavoprotein subunit A)
- SERAC1 (serine active site containing 1)
- SFXN4 (sideroflexin 4)
- SLC25A19 (solute carrier family 25 member 19)
- SLC25A3 (solute carrier family 25 member 3)
- SLC25A4 (solute carrier family 25 member 4)
- SLC37A4 (solute carrier family 37 member 4)
- SLC3A1 (solute carrier family 3 member 1)
- SUCLA2 (succinate-CoA ligase ADP-forming subunit beta)
- SUCLG1 (succinate-CoA ligase GDP/ADP-forming subunit alpha)
- SURF1 (SURF1 cytochrome c oxidase assembly factor)
- TACO1 (translational activator of cytochrome c oxidase I)
- TANGO2 (transport and golgi organization 2 homolog)
- TIMMDC1 (translocase of inner mitochondrial membrane domain containing 1)
- TK2 (thymidine kinase 2)
- TMEM126B (transmembrane protein 126B)
- TMEM70 (transmembrane protein 70)
- TPK1 (thiamin pyrophosphokinase 1)
- TRMT10C (tRNA methyltransferase 10C, mitochondrial RNase P subunit)
- TRMU (tRNA mitochondrial 2-thiouridylase)
- TSFM (Ts translation elongation factor, mitochondrial)
- TUFM (Tu translation elongation factor, mitochondrial)
- TYMP (thymidine phosphorylase)
- UQCC3 (ubiquinol-cytochrome c reductase complex assembly factor 3)
- USP18 (ubiquitin specific peptidase 18)
- YARS2 (tyrosyl-tRNA synthetase 2)
